Organism: Homo sapiens
Source: miEAA, GO Annotations indirect mature

microRNAs (12):
hsa-miR-135b-3p hsa-miR-203a-3p hsa-miR-222-3p hsa-miR-26b-5p hsa-miR-3674 hsa-miR-3929 hsa-miR-4438 hsa-miR-4478 hsa-miR-5680 hsa-miR-6806-5p hsa-miR-92a-3p hsa-miR-92b-3p

microRNA set: guanine deglycation, glyoxal removal (GO:0106046)
